# Congenital antithrombin deficiency

Organism: Homo sapiens
Source: Enrichr library Rare Diseases GeneRIF ARCHS4 Predictions
Set type: genes associated with a disease
Resource: https://www.ncbi.nlm.nih.gov/gene/about-generif

Genes (200):
A1BG A1CF A2M ABCB11 ABCB4 ABCC2 ABCC6 ABCG5 ABCG8 ACOT12 ACOX2 ACSM2A ACSM2B ACSM5 ADH1A ADH4 ADH6 AFM AGT AGXT AGXT2 AHSG AKR1C4 ALB ALDH4A1
AMBP ANG ANGPTL3 ANGPTL8 AOX1 APCS APOA2 APOA5 APOB APOC1 APOC2 APOC3 APOC4 APOC4-APOC2 APOF APOH APOM ARG1 ASGR1 ASGR2 BAAT BHMT BHMT2 C2 C2orf72
C3 C3P1 C4A C4B C4BPA C4B_2 C5 C6 C8A C8B C9 CES1 CFB CFH CFHR1 CFHR2 CFHR3 CFHR4 CFHR5 CFI CP CPB2 CPN1 CPN2 CRYAA
CYP2A6 CYP2C8 CYP2C9 CYP2D6 CYP2E1 CYP4A11 CYP4A22 CYP8B1 DIO1 DPYS EHHADH ENTPD5 F10 F11 F12 F13B F2 F5 F7 F9 FETUB FGA FGB FGG FGL1
FMO3 FMO5 FTCD G6PC1 GBP7 GCKR GJB1 GLYCTK GPC3 GYS2 HABP2 HAO1 HAO2 HGD HGFAC HNF4A HP HPD HPN HPR HPX HRG HSD17B6 HYAL1 IGFBP1
INHBC ITIH1 ITIH2 ITIH3 ITIH4 KNG1 MASP2 MAT1A MBL2 MLXIPL MST1 MST1P2 MTND4P20 NR1H4 NR1I2 ORM1 ORM2 OTC PAH PCSK6 PIPOX PLA2G12B PLG PLGLB2 PON1
POR PROC PRODH2 RBP4 RBP5 RGN RP11-404G16.2 RP11-903H12.5 RP4-608O15.3 RP5-966M1.6 SAA4 SARDH SEC16B SEMA4G SERPINA1 SERPINA10 SERPINA11 SERPINA3 SERPINA4 SERPINA5 SERPINA7 SERPINC1 SERPIND1 SERPINF2 SLC10A1
SLC13A5 SLC22A1 SLC22A7 SLC25A47 SLC28A1 SLC2A2 SLC38A3 SLC39A14 SLCO1B1 SMLR1 SULT2A1 TAT TDO2 TF TFR2 TM4SF5 TMPRSS6 UGT1A4 UGT1A9 UGT2B10 UGT2B15 UGT2B4 UGT2B7 UROC1 VTN
